Organism: Homo sapiens
Source: MSigDB 2026.2.Hs, BioCarta pathways

Members (18):
- IL4 (interleukin 4)
- TRAF2 (TNF receptor associated factor 2)
- IL2 (interleukin 2)
- MAP4K5 (mitogen-activated protein kinase kinase kinase kinase 5)
- IKBKB (inhibitor of nuclear factor kappa B kinase subunit beta)
- MAP3K5 (mitogen-activated protein kinase kinase kinase 5)
- IFNG (interferon gamma)
- NFKB1 (nuclear factor kappa B subunit 1)
- MAP3K1 (mitogen-activated protein kinase kinase kinase 1)
- NFKBIA (NFKB inhibitor alpha)
- RELA (RELA proto-oncogene, NF-kB subunit)
- CHUK (component of inhibitor of nuclear factor kappa B kinase complex)
- TNFRSF9 (TNF receptor superfamily member 9)
- JUN (Jun proto-oncogene, AP-1 transcription factor subunit)
- ATF2 (activating transcription factor 2)
- MAPK8 (mitogen-activated protein kinase 8)
- MAPK14 (mitogen-activated protein kinase 14)
- TNFSF9 (TNF superfamily member 9)

Gene set: BIOCARTA_41BB_PATHWAY
The 4-1BB-dependent immune response. The activation of T cells requires a co-stimulatory signal with T cell receptor activation, provided in many cases by activation of CD28 in resting T cells. 4-1BB (CD137) is a member of the TNF receptor gene family that provides another T cell co-stimulatory signal. 4-1BB is expressed by activated cytotoxic and helper T cells and its expression is induced by a variety of T cell stimuli, including activation of the T cell receptor or stimulation with mitogens. The ligand for 4-1BB (4-1BBL) is induced on activated antigen-presenting cells including macrophages, activating T cells expressing 4-1BB. Mice lacking 4-1BB survive and have an altered though functional immune response. T cells of mice lacking 4-1BB proliferate more rapidly than normal T cells, but have reduced cytokine secretion. The costimulatory signal provided by 4-1BB may act in combination with CD28 activation to prolong the T cell response, and may also act independently of CD28. Stimulation of T cells with the 4-1BB ligand may provide a therapeutic immune response in the treatment of cancer or viral infection. 4-1BB in T cells activates several signaling pathways. Like other members of the TNF receptor family, the 4-1BB receptor does not have an intrinsic kinase activity. TRAF2 is a signaling adapter that mediates signaling by other members of the TNF receptor family and that also binds to the cytoplasmic domain of ligand activated 4-1BB to activate intracellular kinase cascades. TRAF1 also binds to the cytoplasmic domain of 4-1BB although with lower affinity than TRAF2. One downstream effector activated by 4-1BB through TRAF2 is the transcription factor NF-kB. 4-1BB also activates map kinase pathways, including p38 and JNK activation. ASK1 dependent pathways can activate both p38 and JNK, and dominant negative ASK1 blocks their activation. Other kinase pathways may also be involved in 4-1BB activation of p38 and JNK, such as activation of germinal center kinase (GCK) or related kinases involved in activation of JNK and p38 by TNF. Map kinase activation along with NF-kB activation results in transcriptional activation of cytokine genes involved in T cell activation and signaling. The co-stimulatory signaling provided by 4-1BB shares some features with CD28 signaling, providing an explanation for the ability of 4-1BB to replace the CD28 costimulatory signal in some settings.
